# presynapse (GO:0098793)

Organism: Mus musculus
Source: miEAA, GO Annotations indirect mature

microRNAs (242):
mmu-miR-329-3p, mmu-miR-760-3p, mmu-miR-10a-5p, mmu-miR-411-5p, mmu-miR-466p-3p, mmu-miR-302d-3p, mmu-miR-342-3p, mmu-miR-150-5p, mmu-miR-3470a, mmu-miR-5135, mmu-miR-881-3p, mmu-miR-466e-3p, mmu-miR-5123, mmu-miR-467f, mmu-miR-449c-5p, mmu-miR-129-2-3p, mmu-miR-212-3p, mmu-miR-669m-3p, mmu-miR-1981-5p, mmu-miR-29b-3p, mmu-miR-345-3p, mmu-miR-539-5p, mmu-miR-1298-5p, mmu-miR-1903, mmu-miR-105,
mmu-miR-669b-5p, mmu-miR-20a-5p, mmu-miR-3970, mmu-miR-129-5p, mmu-miR-324-3p, mmu-miR-669j, mmu-miR-511-3p, mmu-miR-484, mmu-miR-200b-3p, mmu-miR-195a-5p, mmu-miR-362-5p, mmu-miR-1192, mmu-miR-335-3p, mmu-miR-148b-3p, mmu-miR-34a-5p, mmu-miR-449b, mmu-miR-568, mmu-miR-883b-5p, mmu-miR-218-5p, mmu-miR-297a-5p, mmu-miR-466a-5p, mmu-miR-342-5p, mmu-miR-466f-3p, mmu-miR-5127, mmu-miR-17-5p,
mmu-miR-3109-3p, mmu-miR-3471, mmu-miR-323-3p, mmu-miR-298-5p, mmu-miR-5125, mmu-miR-495-3p, mmu-miR-155-5p, mmu-miR-302a-3p, mmu-miR-34b-3p, mmu-miR-374b-5p, mmu-miR-1199-5p, mmu-miR-1969, mmu-miR-882, mmu-miR-1930-5p, mmu-miR-3082-5p, mmu-miR-30e-5p, mmu-miR-185-5p, mmu-miR-451a, mmu-miR-295-3p, mmu-miR-471-3p, mmu-miR-743a-3p, mmu-miR-375-3p, mmu-miR-1941-3p, mmu-miR-425-5p, mmu-miR-706,
mmu-miR-466h-3p, mmu-miR-19a-3p, mmu-miR-337-5p, mmu-miR-101b-3p, mmu-miR-466q, mmu-miR-3061-3p, mmu-miR-669h-3p, mmu-miR-301b-3p, mmu-miR-466c-3p, mmu-miR-211-5p, mmu-miR-466i-5p, mmu-miR-128-3p, mmu-miR-5119, mmu-miR-709, mmu-miR-1968-5p, mmu-miR-186-5p, mmu-miR-328-3p, mmu-miR-338-3p, mmu-miR-1b-5p, mmu-miR-190a-5p, mmu-miR-3470b, mmu-miR-294-3p, mmu-miR-758-3p, mmu-miR-31-5p, mmu-miR-21a-3p,
mmu-miR-339-5p, mmu-miR-3097-5p, mmu-miR-130a-3p, mmu-miR-297b-5p, mmu-miR-130b-3p, mmu-miR-10b-5p, mmu-miR-1896, mmu-miR-15a-5p, mmu-miR-1971, mmu-miR-3064-5p, mmu-miR-343, mmu-miR-466n-3p, mmu-miR-7b-5p, mmu-miR-669i, mmu-miR-653-5p, mmu-miR-125b-5p, mmu-miR-1198-5p, mmu-miR-149-5p, mmu-miR-494-3p, mmu-miR-323-5p, mmu-miR-320-3p, mmu-miR-743b-3p, mmu-miR-3473d, mmu-miR-297c-5p, mmu-miR-466p-5p,
mmu-miR-466b-3p, mmu-miR-466a-3p, mmu-miR-7a-1-3p, mmu-miR-344f-5p, mmu-miR-466k, mmu-miR-297b-3p, mmu-miR-135a-5p, mmu-miR-450b-3p, mmu-miR-692, mmu-miR-696, mmu-miR-672-3p, mmu-miR-344d-3p, mmu-miR-431-5p, mmu-miR-5136, mmu-miR-5101, mmu-miR-301a-3p, mmu-miR-362-3p, mmu-miR-344e-3p, mmu-miR-152-3p, mmu-miR-1a-3p, mmu-miR-500-3p, mmu-miR-669k-3p, mmu-miR-466i-3p, mmu-miR-3102-5p, mmu-let-7b-5p,
mmu-miR-106a-5p, mmu-miR-669c-3p, mmu-miR-125a-5p, mmu-miR-466n-5p, mmu-miR-669n, mmu-miR-129-1-3p, mmu-miR-132-3p, mmu-miR-1195, mmu-miR-501-3p, mmu-miR-3089-5p, mmu-miR-874-3p, mmu-miR-1983, mmu-miR-466m-3p, mmu-miR-148a-3p, mmu-miR-3110-5p, mmu-miR-203-3p, mmu-miR-3069-5p, mmu-miR-26a-5p, mmu-miR-19b-3p, mmu-miR-181a-5p, mmu-miR-18a-5p, mmu-miR-448-3p, mmu-miR-541-5p, mmu-miR-144-3p, mmu-miR-694,
mmu-miR-204-5p, mmu-miR-489-3p, mmu-miR-34c-5p, mmu-miR-302b-3p, mmu-miR-34b-5p, mmu-miR-101a-3p, mmu-miR-804, mmu-miR-669f-3p, mmu-miR-543-3p, mmu-miR-467g, mmu-miR-18b-5p, mmu-miR-511-5p, mmu-miR-449a-5p, mmu-miR-703, mmu-miR-665-3p, mmu-miR-3092-3p, mmu-miR-1306-5p, mmu-miR-291a-3p, mmu-miR-674-5p, mmu-miR-7a-2-3p, mmu-miR-136-5p, mmu-miR-29a-3p, mmu-miR-3087-3p, mmu-miR-1927, mmu-miR-125a-3p,
mmu-miR-669e-5p, mmu-miR-143-3p, mmu-miR-509-5p, mmu-miR-466e-5p, mmu-miR-467b-5p, mmu-miR-1b-3p, mmu-miR-412-3p, mmu-miR-743b-5p, mmu-miR-3085-3p, mmu-miR-742-3p, mmu-miR-205-5p, mmu-miR-466l-5p, mmu-miR-1187, mmu-miR-466o-3p, mmu-miR-1958, mmu-miR-207, mmu-miR-684, mmu-miR-340-5p, mmu-miR-8103, mmu-miR-3473a, mmu-miR-9-5p, mmu-miR-876-5p, mmu-miR-29c-3p, mmu-miR-466d-3p, mmu-miR-369-3p,
mmu-miR-410-3p, mmu-miR-363-5p, mmu-miR-124-3p, mmu-miR-3473c, mmu-miR-532-5p, mmu-miR-5098, mmu-miR-712-5p, mmu-miR-466d-5p, mmu-miR-24-3p, mmu-miR-3098-5p, mmu-miR-16-5p, mmu-miR-223-3p, mmu-miR-183-5p, mmu-miR-592-5p, mmu-miR-377-3p, mmu-miR-5134-5p, mmu-miR-327
